# Corneal Perforation

Organism: Mus musculus
Source: Rat Genome Database disease ontology annotations
Evidence codes: IEP expression pattern

A puncture or hole through the CORNEAL STROMA resulting from various diseases or trauma.

Genes annotated directly (1):
- Ifng (interferon gamma): IEP PMID:15832292

Identifier: DOID:9006941
Synonyms: Corneal Perforations
Parent terms: is a Corneal Injuries
